WAY-342692
Homo sapiens, Probes & Drugs

Targets (4):
- FTL (ferritin light chain): biochemical pActivity 4.45
- LMNA (lamin A/C): biochemical pActivity 4.9
- MAPT (microtubule associated protein tau): biochemical pActivity 5.05
- TGR: biochemical pActivity 4.25
